mitochondrial DNA depletion syndrome 12a
Mus musculus, Alliance of Genome Resources disease annotations

A mitochondrial DNA depletion syndrome that is characterized by severe hypotonia due to mitochondrial dysfunction apparent at birth and has material basis in autosomal dominant inheritance of heterozygous mutation in the solute carrier family 25 member 4 gene on chromosome 4q35.

Identifier: DOID:0080130
Synonyms: autosomal dominant mitochondrial DNA depletion syndrome-12A; mitochondrial DNA depletion syndrome 12 (cardiomyopathic type); mitochondrial DNA depletion syndrome 12A (cardiomyopathic type) AD; mitochondrial DNA depletion syndrome 12A (cardiomyopathic type), autosomal dominant; MTDPS12A
Parent terms: is a cardiomyopathy; is a autosomal dominant disease; is a mitochondrial DNA depletion syndrome; is a mitochondrial myopathy
Evidence codes: IEA electronic annotation

Associated genes (1):
- Slc25a4 (solute carrier family 25 (mitochondrial carrier, adenine nucleotide translocator), member 4): implicated via orthology, IEA based on SLC25A4 (Hsa)
